Organism: Sus scrofa
Source: Gene Ontology annotations
Aspect: cellular component
Evidence codes: IEA electronic annotation

Genes annotated directly: located in, IEA (8):
- ARL13A (ADP ribosylation factor like GTPase 13A)
- ARL13B (ADP ribosylation factor like GTPase 13B)
- C10H1orf115 (chromosome 10 C1orf115 homolog)
- CFAP96 (cilia and flagella associated protein 96)
- ENKD1 (enkurin domain containing 1)
- PHYH (phytanoyl-CoA 2-hydroxylase)
- PKHD1 (PKHD1 ciliary IPT domain containing fibrocystin/polyductin)
- TULP3 (TUB like protein 3)

Genes annotated directly: is active in, IEA (10):
DRD5 GALR2 GALR3 MCHR1 NPFFR1 NPY5R SMO SSTR3 TTLL4 TTLL6

Further genes annotated to more specific terms (79):
- RHO (rhodopsin)
- GRK7 (G protein-coupled receptor kinase 7)
- PTGS1 (prostaglandin-endoperoxide synthase 1)
- TSGA10IP (testis specific 10 interacting protein)
- GNAQ (G protein subunit alpha q)
- MYO7A (myosin VIIA)
- LCA5 (lebercilin LCA5)
- ATP1A4 (ATPase Na+/K+ transporting subunit alpha 4)
- IQCB1 (IQ motif containing B1)
- RD3 (RD3 regulator of GUCY2D)
- RPGRIP1 (RPGR interacting protein 1)
- PCDH15 (protocadherin related 15)
- ARL3 (ADP ribosylation factor like GTPase 3)
- GRK1 (G protein-coupled receptor kinase 1)
- GNAT3 (G protein subunit alpha transducin 3)
- IMPG1 (interphotoreceptor matrix proteoglycan 1)
- SLC24A4 (solute carrier family 24 member 4)
- OPN1SW (opsin 1, short wave sensitive)
- MAGI2 (membrane associated guanylate kinase, WW and PDZ domain containing 2)
- TBCC (tubulin folding cofactor C)
- FAM161A (FAM161 centrosomal protein A)
- PDE6C (phosphodiesterase 6C)
- GUCY2D (guanylate cyclase 2D, retinal)
- PDC (phosducin)
- USH1G (USH1 protein network component sans)
- RGS9BP (regulator of G protein signaling 9 binding protein)
- ANK3 (ankyrin 3)
- SPTBN5 (spectrin beta, non-erythrocytic 5)
- CNGB3 (cyclic nucleotide gated channel subunit beta 3)
- MAP1A (microtubule associated protein 1A)
- RPGRIP1L (RPGRIP1 like)
- CIB2 (calcium and integrin binding family member 2)
- PEX6 (peroxisomal biogenesis factor 6)
- ABCA4 (ATP binding cassette subfamily A member 4)
- PCARE
- OCRL (OCRL inositol polyphosphate-5-phosphatase)
- TOPORS (TOP1 binding arginine/serine rich protein, E3 ubiquitin ligase)
- PDE6B (phosphodiesterase 6B)
- CFAP410 (cilia and flagella associated protein 410)
- OPN5 (opsin 5)
- GUCA1A (guanylate cyclase activator 1A)
- PROM1 (prominin 1)
- RP1
- ARR3 (arrestin 3)
- MYRIP (myosin VIIA and Rab interacting protein)
- PIP4K2A (phosphatidylinositol-5-phosphate 4-kinase type 2 alpha)
- SLC24A1 (solute carrier family 24 member 1)
- CDHR1 (cadherin related family member 1)
- SPATA7 (spermatogenesis associated 7)
- CETN3 (centrin 3)
- PDE6G (phosphodiesterase 6G)
- DCLK2 (doublecortin like kinase 2)
- CETN2 (centrin 2)
- PRPH2 (peripherin 2)
- LOC102166225 (nephrocystin-4)
- CRB1 (crumbs cell polarity complex component 1)
- GNAT2 (G protein subunit alpha transducin 2)
- LYAR (Ly1 antibody reactive)
- PDE6H (phosphodiesterase 6H)
- MYO3B (myosin IIIB)
- ROM1 (retinal outer segment membrane protein 1)
- WHRN (whirlin)
- WDR19 (WD repeat domain 19)
- RAB27A (RAB27A, member RAS oncogene family)
- PRCD (photoreceptor disc component)
- VCAN (versican)
- GNAT1 (G protein subunit alpha transducin 1)
- IFT52 (intraflagellar transport 52)
- GUCA1B (guanylate cyclase activator 1B)
- SAG (S-antigen visual arrestin)
- PDE6A (phosphodiesterase 6A)
- IFT20 (intraflagellar transport 20)
- IFT57 (intraflagellar transport 57)
- CERKL (ceramide kinase like)
- CNGB1 (cyclic nucleotide gated channel subunit beta 1)
- GNA11 (G protein subunit alpha 11)
- CEP250 (centrosomal protein 250)
- SDCCAG8 (SHH signaling and ciliogenesis regulator SDCCAG8)
- MAP1B (microtubule associated protein 1B)

GO term: 9+0 non-motile cilium
A non-motile cilium where the axoneme has a ring of nine outer microtubule doublets but no central microtubules (and is therefore called a 9+0 axoneme).
Identifier: GO:0097731
Synonyms: 9+0 immotile cilium; non-motile 9+0 cilium
Parent terms: is a non-motile cilium
Child terms with annotated genes: photoreceptor cell cilium (79)
